# gga-miR-7457-3p

Organism: Gallus gallus
Source: miRDB v6.0
Method: targets predicted by MirTarget, scored from 50 to 100; a score above 80 is most likely real

Predicted targets, score 80 to 90 (22):
- MHCY2B1 (major histocompatibility complex Y, class II beta 1)
- SULT (sulfotransferase)
- ZC4H2 (zinc finger C4H2-type containing)
- FN1 (fibronectin 1)
- FRMD3 (FERM domain containing 3)
- EPHB2 (EPH receptor B2)
- FBXW7 (F-box and WD repeat domain containing 7)
- WDR62 (WD repeat domain 62)
- TMEM116 (transmembrane protein 116)
- CPEB2 (cytoplasmic polyadenylation element binding protein 2)
- CREBBP (CREB binding protein)
- ZHX3 (zinc fingers and homeoboxes 3)
- FBXL7 (F-box and leucine rich repeat protein 7)
- LOC101747367 (uricase-like)
- RBP1 (retinol binding protein 1)
- TRAF3 (TNF receptor associated factor 3)
- SFRP2 (secreted frizzled related protein 2)
- RGS7BP (regulator of G-protein signaling 7 binding protein)
- OSMR (oncostatin M receptor)
- CHDH (choline dehydrogenase)
- RNF6 (ring finger protein 6)
- IRF2BP2 (interferon regulatory factor 2 binding protein 2)

Predicted targets, score 90 to 100 (5):
DZANK1 HDGFRP3 SERTAD4 NR2C1 NRXN3

Transcript models since retired from RefSeq, score 80 or more (26):
- XM_001234035
- XM_015279041
- XM_015283473
- XM_015284514
- XM_015284515
- XM_015287119
- XM_015287408
- XM_015287409
- XM_015287410
- XM_015287411
- XM_015287413
- XM_015287415
- XM_015287416
- XM_015287417
- XM_015287418
- XM_015287421
- XM_015287423
- XM_015287424
- XM_015287426
- XM_015287427
- XM_015287428
- XM_015287429
- XM_015287430
- XM_015287440
- XM_015287441
- XM_015299764
